POLR2A GM18526 hg19
Homo sapiens, Enrichr library ENCODE TF ChIP-seq 2015

Set type: target genes near binding peaks of a transcription factor in ChIP experiments
Resource: http://genome.ucsc.edu/ENCODE/downloads.html

Genes (2000):
NADSYN1, DCAF7, FAM91A1, CAB39, SGO2, PABPC1L, TXNDC12, RRP36, ZNF148, DNAJB1, GGH, MAPK1, RNF24, AGL, RALGPS1, OGFOD1, RPL3, ALG11, MRPL35, RRP7A, PIGG, PMS2P3, PLPBP, ICAM1, RTL8C,
ZSWIM1, POLR1H, EFCAB11, QARS, TRIM44, MTHFD2L, NAA20, SGMS1, WASHC5, TMEM106A, GPS1, SCAND3, RALY, ABHD10, CPSF4, BECN1, ABCF3, WDR45, YIPF2, COPS9, TMEM214, NSUN6, RHBDD2, GOPC, SLC22A5,
ZKSCAN1, ZNF180, PSMA6, CLEC17A, MRPS28, CZIB, PSMD9, MIR4707, NDUFAF6, PITPNB, DOLPP1, CEBPD, COMMD6, FRAT1, SKIC3, BANP, EFNA4, AGK, SAT2, TMEM179B, UMODL1, IL6ST, KDM4A, PPP4R1, BCAT2,
STAT2, RPL30, ZSCAN9, TNFRSF14, INTS1, SNAPC2, STAM, BMI1, ACBD3, TUT4, CHD8, MTFR2, SNX5, CRTC1, FAM227B, BAMBI, SPRYD3, HPDL, NOP58, IPO13, FLYWCH1, FBXW8, LOC253039, EIF4A3, NABP1,
GPR55, FKBP15, SDHAP2, SAR1B, ALDH4A1, RAB31, PCGF3, EFHC1, TNRC6A, TRABD, CCDC159, MRTFB, NOP53, PPP6R3, HILPDA, GEN1, NDUFA10, KIF14, OSTC, NISCH, TUBGCP6, NUP43, CDC37, HMGCL, KLHDC3,
TRIP4, ETV3, VMP1, SURF1, PDK3, SKA3, GET4, UTP14A, ZNF568, LOC100134713, GOLGA5, H2AC7, EXOC4, CCDC82, ACAT1, CDIN1, LOC401588, PSMC3, IFT22, YKT6, NDUFAF7, SLC25A6, PLAGL2, SPSB1, CTNNBL1,
RAB33B, PLCXD2, MIR3665, TMEM161A, BFAR, GTF3C4, AP3M2, COMMD1, SNX20, ZNF143, DIDO1, EMC7, LEPROTL1, LOC100287015, ZNF843, SRSF11, SLC49A4, ERICH1, GBGT1, GMPPB, MESD, CD81, SLC9D1, USP28, ZNF573,
CEP192, ZDHHC24, GORAB, PAXBP1-AS1, SWAP70, ANKZF1, DNAJC25, ZBED8L, FBXL9P, ORC5, DDX12P, PPP3CC, KLHL32, GTF2H1, DHX35, MKNK1, ZNF695, NFRKB, LOC255512, KIAA1958, ZNF408, ZNF687, AFF4, BAG4, KAT2A,
FBXO24, RICTOR, SHARPIN, RPS16, BLTP2, LIN54, CCNQ, ZNF582, BOLA3-DT, PAXX, RPS23, PPP3CA, SHFL, RMC1, APPL2, MICU3, HMGN2, SSU72, ZNF382, UBA6, UTP18, TMCO6, YBEY, ABHD17A, NUBPL,
TMEM14B, TSC2, SLC12A9, PSME1, ILRUN, OGFRL1, DMAC2L, LOC283481, DUS1L, NAA30, EYA3, FLJ40852, DDX52, TMUB2, MED21, LINC01547, SEC62, RNF166, MS4A1, MAZ, FASTKD5, BNIP3, ZFAND2B, AGO1, SUV39H2,
KBTBD6, DEPDC4, GPBP1, URM1, MRPS10, OGFR, MOCS3, LTN1, RRP7BP, MDN1, FRG1, UBA52, VPS11, UQCC6, COX10, KCTD11, ESCO2, CYRIB, NARS1, MIS18BP1, COPE, WEE1, POLR2M, CLK2, PITPNA,
PIGA, MRPL20, ZNF501, GARS1, LOC100506844, SMU1, SLC8B1, DCTPP1, SNRPA1, ZNF778, RPS29, KAT7, NELFA, IKBIP, LYPLA2, TRAPPC2, ACOX3, SERINC3, TRIM38, GPAM, MRPL44, AGPAT2, POGLUT2, JPX, MAP1S,
DPH7, MRPS24, CKLF-CMTM1, MGAT4A, RNF32-DT, BROX, PSMA7, PSMB6, SLC25A44, RGS10, SEC24C, SIRT2, PCBD2, MAGOHB, HMSD, BIN3, OPTN, IKZF1, DNAL1, PPID, RYK, LMNB2, GNG10, MECR, SHQ1,
ZNF684, HDAC1, ECH1, DDX46, TUBA1C, COG6, PPP1R13L, AMDHD2, HEXA-AS1, NOC4L, MPPE1, SLC20A1, AP1S3, NEDD1, SLX4, ZSCAN12, MTDH, PATL1, LOC100128164, DHODH, DGAT1, POM121C, TFB1M, DNAJA3, FAHD2A,
MRPL24, ZNF703, IDE, TBL1XR1, CENPK, PPP1CC, MRM3, DDX59, WWP2, ADA, YLPM1, GLRX3, PSAP, GRPEL2, H3C4, ICMT, NDUFV1, MPHOSPH6, SRM, RECQL, GPAT4, RASSF3, KRCC1, HPF1, SPA17,
USP13, XRCC2, VTI1B, PIGQ, SSH2, VASN, MRPL36, CES2, TMEM134, DNAJB9, CCDC121, SEL1L, OSTM1, EMC4, EIF3J, UBE3D, SLC9A6, LOC730101, TMED10, MSL2, ZNF286A, LOC100288846, GTSE1-DT, STK38, ACP2,
PPIB, AP1B1, MIR3960, TET2, RAD54B, NDUFA13, DENR, PSME3IP1, ZNF3, KIAA0319L, CAPZB, ZFPL1, RIT1, ANXA2, ZDHHC6, HEATR5B, ZNF18, IL15, QSER1, SLMO2-ATP5E, HS1BP3, THAP7, ZNF451, APEH, UGDH,
ZNF445, CCDC174, LOC100272228, EIF3D, ZNF197, JRKL, TNIK, CBLL1, NUTF2, NLN, VPS39, RINT1, TIRAP, RAD18, LRIG2, TOR1AIP2, RPL41, CENPC, ETF1, INIP, NEIL2, SLC25A1, ZNF273, HELQ, MED1,
PAQR3, SHMT1, STAG3L4, LRRFIP2, ZNHIT6, WDR5B, ETHE1, TBC1D9B, ZFP41, ADPRM, CLUH, PCYOX1L, NT5DC3, EBLN3P, GOLGA2, PEX6, RIGI, SLC26A6, FAM149B1, ADHFE1, XRCC4, NAB1, ANKRD50, ZNF266, PSMD2,
RAB5C, TUBB2A, RBMX2, FBXO45, GNPTAB, GNL3L, ABHD17B, TUBB2B, LOC729506, LOC100507501, AVL9, GON4L, TMEM177, LATS2, ATP6V1C1, ZMAT3, BATF, POLR3D, COP1, STOML2, ERCC6L, PSMA8, PECR, SOD2, KIF18A,
SPRTN, OVCA2, POLA2, SRPRA, GGCT, IER5L, LOC439994, DDX17, ZCCHC7, ASB3, ARFGAP1, MYSM1, PGD, OTUD7B, MALSU1, ATAD1, ARMC1, ZSCAN30, TRIT1, ADIPOR2, PHF2, NRDC, FAM120B, KCNN3, FAM43A,
SGTA, COPS6, AK2, SUCLA2, CASC3, VEZT, COX7A2, XRRA1, YRDC, ASCC2, LOC147804, RMND5A, CDK5RAP3, PLEKHA2, CFAP410, WBP1L, PILRB, PFDN1, TMEM117, PRPF3, SELENOW, TMEM135, NSRP1, ROCK2, ZFP82,
KLC4, ZBED11, STRAP, ARHGEF18, PLEKHM2, TAF1, GTF2H2C_2, WDR35, HMGN1, WWP1, XTBD1, KDM1A, CIB2, ARHGEF17, IFI6, ZFP14, SUFU, MED12, TRAPPC8, TMEM256-PLSCR3, ZNF212, MED4, TAF1A, ZNF563, EBPL,
SART1, TRIM56, R3HDM4, COASY, SH2D2A, GINS4, EMC8, GGA2, MMAB, GTF2H5, RPS6KA4, POU2F2, TJAP1, SLC9B1, ARHGAP12, NLRP1, KLF2, UFSP1, DPP7, CWC25, ADPGK, ZNF546, MIER2, SELENOS, UBLCP1,
ZNF799, ZFP30, MPDU1, RNF149, SNHG32, NANP, EXTL3, PGAP3, SEPTIN7, SKA1, NOL6, BAG1, NUP88, MTMR9, NARS2, SNX10, UBE2V2, SH3RF1, PSMD1, UBE4A, AP5S1, TOR4A, NAPA, FOXRED1, UQCC2,
DDX39A, ZNF846, SAFB2, MIR181A2HG, SEPTIN7P9, ZNF600, RHOA, SRRM1, DNAAF8, NLRC3, WASHC2A, SMURF2, ARAP2, CTU2, COMMD4, PDSS1, METTL6, COX14, LOC100505746, ZNF397, LOC100130855, RELL2, RLF, SAP30, SEPHS1,
CDKN2AIP, GNPAT, PHLDA2, DESI1, CASP9, EAF1, XKR8, HSD17B7, RBM34, CRACR2B, DCAF6, RNF207, PLOD1, GFER, GMFB, FBXL5, HMGB2, MARK3, PRR13, GATD3, ZNF281, RSAD1, TPP2, MPLKIP, PDSS2,
NAA35, CCT6A2P, PDHA1, RPAP3, SIN3B, MRPL39, CSTB, GLYCTK, EFHD2, NENF, RNF4, THYN1, RNF139, ADH5, SQLE, ACAD9, SPPL2B, TERF2, UTP25, MTNAP1, MBD1, SC5D, SLAIN2, KANSL2, AKAP13,
SZT2, RANBP6, THEM6, YIF1B, CWF19L1, LOC100289341, TM7SF3, EZH2, MIR611, DDI2, LOC654342, RBSN, CERS5, AOPEP, CRYL1, HCG25, CWC15, SMPD1, CMSS1, EDC4, ARPC4-TTLL3, FAM110A, LOC729852, RPA1, CNR2,
ZYG11B, TIAL1, FRAT2, EIF2AK3, UPF3B, DTYMK, KNOP1, CNOT11, ANKRD49, WASHC2C, ZNF426, CCDC15, POLD4, ZNF486, CENATAC, PIGX, CCT4, THSD1P1, RABL3, LOC100507053, ACSF3, SP110, RTCA, GPATCH4, RNF8,
ZNF136, ZNF837, HSPA4, CCDC43, MIR4513, INPP4A, VPS13B, ZNF76, ATRX, MIR2861, GTF2F2, LCK, SNRK, MARCHF3, NEK9, PTRH2, TOMM22, HSPA9, BIVM, VTI1A, CYB5R5, DCTN3, TARS2, PARK7, ERCC3,
PPP1CA, METTL14, HS2ST1, CFAP20, MAPK8IP3, ATG4A, NPRL3, RUVBL1, ITGB1, MRPL49, GUSB, ANAPC4, NIF3L1, EXO1, NAMPT, ATG14, TASP1, AVEN, PBRM1, SESN2, DNMT3B, ZCRB1, SERINC1, NUP133, RNF167,
FLJ33065, ZNF271P, UBE2E2, HM13, KDM4C, CNNM4, PRMT5, EIF5A2, NOSIP, RPAP2, OAZ1, SNU13, PEPD, USP15, ABCB10, KRIT1, DDX19A, COMMD10, PIK3CA, ANO9, AAR2, PPP6R2, KNTC1, UBE2F-SCLY, GINS2,
ZNF562, HSD17B10, APOBEC3C, RPF2, MLXIP, MCRS1, EXOC5, SPTLC1, FAM168B, UBE2F, DNAJC10, PEX19, ZNF594, CD55, HARS2, MCMBP, ZC3H10, WDR44, ASNSD1, RETREG3, AKAP8L, CCZ1B, IKBKB, DAP, KIF11,
MCM8, RTF2, ALS2, ZNF468, NUF2, METTL15, ZNF83, ZNF674, POP1, CNOT1, HAX1, WRAP73, GPN3, LPAR2, MAK16, OIP5-AS1, NSMF, SERBP1, FLJ36777, ATP2A3, TOMM34, YARS1, ZNF44, LOC100132774, PACRGL,
LYSMD4, BBS4, ZNF564, NICOL1, GAMT, METAP1D, COA4, LYAR, PPP2R3C, VCPKMT, UBXN1, SP140L, DRG2, NUDT1, LOC100507299, CWC22, POR, MPP1, FZD3, MRPS33, DNMBP, PSMG1, DTL, ZNF614, PCYT2,
TBL2, DICER1, RANBP10, LIPA, MRPS12, CENPO, TAOK2, STOM, TM7SF2, C5orf22, KIF20B, AGPS, RFX5, UFSP2, IFNAR1, MYO9A, ELOC, CDPF1, TSPYL5, AP3M1, TBCCD1, TEX30, ZNF726, ATP5F1E, KIF9,
COPG1, TTC1, GEMIN5, FBXO5, ANKRD34A, RAB1A, WDR33, LRRC40, TRIM37, PLRG1, BET1, SRSF10, SYAP1, FBXW2, DNAJC5, SMAD5, ATRIP, MED18, RALB, UBTD2, PFDN5, RECQL4, CEP20, LUZP1, TOMM7,
CYB561D2, LTV1, SMG6, IAH1, ANKRD10, MTHFD1, LOC645431, ZBED5, SLC35E2B, MMUT, TIGD3, NFYA, POLR2I, BCKDK, ZNF251, FOXRED2, MYNN, SPIN3, SFSWAP, ARL6IP1, MED11, COQ10B, MAP2K7, TICAM1, LOC340544,
THUMPD3, NCK1, GSEC, SLC38A6, ZBTB48, GCAT, ZNF780B, KDELR2, RPL35A, DIAPH3, INTS5, NFATC2IP, SUPT3H, ACAD10, TICRR, TEX22, EPOP, STK4, SPG21, GLT8D1, SAPCD2, PSME4, ZNF92, FEN1, DECR2,
ITGAV, ASAH2B, ZNF347, NSDHL, BBS2, IMP3, RANBP1, PREP, ZPR1, GPATCH8, SAXO6, H2BC18, PGRMC1, GNL3, KCTD18, H3P6, KCTD13, ABT1, GSTO2, ZSWIM8, TANC1, FAM131A, PPP2CA, ATP6V0A1, MIR1181,
RBAK-RBAKDN, ZNF610, PARPBP, RPE, FANCD2, ERGIC3, CCDC9, SREBF2, ZCCHC10, ITPRIPL1, FAU, STOML1, MRPS27, SLC25A4, PMVK, ING5, MAD1L1, ELF4, ACER3, UEVLD, ST6GAL1, ESRRA, GLYR1, BPTF, BBIP1,
GTF3C5, SEMA4F, ALKBH2, MAP3K14, POLR3K, LOC100288842, POLR2F, PCLAF, ULK1, HSDL2, RBM27, SQOR, RB1CC1, WDR7, AP3S1, PDXDC1, ZNF529, DARS2, NTPCR, POM121, LEMD2, LOC100507246, SCYL3, ZNF761, NCOR1,
POMZP3, HARS1, NOCT, PLD2, LOC400752, EIF2AK1, SNAPC3, ICAM3, SIKE1, MELK, ERCC1, WDPCP, PRORSD1P, RBM8A, MRPS9, MAST2, EPHX2, ARMCX6, ANKRD12, UNC119, FES, CSTF3, ATP5MF, UBXN7, PSMD4,
PRPF39, CUL9, CDK5RAP1, NOL10, EDC3, CLNS1A, LOC728739, PPIE, CHCHD10, TSR3, TPCN2, TWSG1, RPIA, ITPR3, ZNF57, TLE4, ALKBH4, WIPI2, MED30, RAD51C, BEND6, DNAJC13, SH3BGR, ZNF844, ZNF805,
DYNC2I1, ENO1-AS1, EIPR1, GAA, GABPB1-IT1, LIMK2, PPP1R3D, USP39, INSIG2, RAB2B, SDC4, TRMT61A, NOP10, VTA1, FASTKD4, ATG101, TRNAU1AP, WNT10A, SNX4, KLHL18, TMEM273, ZSCAN21, CCT6A, SLC29A1, TAF11,
RABEPK, LOC399815, TSEN2, CHCHD2, ADSL, PWP2, SLC25A46, FOXM1, PPP4R2, LUC7L3, IQGAP2, BAK1, MGAT2, TMEM258, METTL2A, DROSHA, MIER3, BAIAP2, PRR14, XIST, HAUS5, LOC100128881, LRRC8B, EXOSC3, LRRC57,
MT1E, BTD, ZMAT2, ZNF829, TESK2, USPL1, ADCK2, PSMA5, CCDC77, EEF1D, NPHP1, PSMD10, ZBTB4, DNAJC21, TP53INP1, RRAGA, SNAPC1, TMEM184C, IDUA, STARD3NL, LOC100630923, TALDO1, RPAP1, GGCX, NT5C3A,
SSX2IP, PYCR2, MOCS2, MEMO1, MRPL37, TXNDC16, MAFB, RRP1, LOC728613, KIAA1586, SUPT5H, VAC14, CNNM3, LRPPRC, NUP85, AXIN1, CASP2, PISD, RNF123, ERRFI1, IFT88, PIF1, DHRS1, DGCR8, TTC14,
HPS6, BLTP3A, OAT, LIAS, FUNDC1, RPL39, WDR70, VWA8, PALD1, AP1M1, UAP1, TP53TG1, SLC5A6, NOTCH1, TMEM14A, CDC25A, KDM3A, MRPL22, KPNB1, EPN1, PHKG2, DLST, GEMIN2, ALKBH3, SLC12A7,
ZNF35, MRPL45P2, DYNC1LI2, H6PD, RAB7A, CTSD, FOXK1, PIAS2, MOB3A, CREBL2, NDUFS8, EEF1E1-BLOC1S5, WBP11, NDUFA5, ZNF700, GNA13, METTL16, EPG5, MEF2D, CCT6B, GNPTG, TWF2, ELAC2, GLOD4, SLC25A24,
DUSP10, SUOX, TERF1, BTF3, NECAP2, NDUFB5, CPLANE2, MANEA, FAM24B-CUZD1, TMCO4, COX6B1, TNFRSF13B, TBCE, DGCR6L, CHCHD1, ARHGAP26, IFITM1, SGTB, CLIC4, ZSCAN23, POLR2E, ZNF747, DLL4, TMEM120A, AP5M1,
MRPS21, ZNF740, FCF1, C1D, UTP6, SNRNP48, ERP44, ANKRD16, ZNF431, PIK3AP1, PKMYT1, TXNL4A, PGGHG, UFM1, GLE1, DAGLB, LPCAT3, METTL3, BCKDHB, TTC38, ATF7IP, KBTBD7, SELENOO, DOCK8, ARL14EP,
TMEM203, GSTM4, HBEGF, N4BP2, MRPL10, SEH1L, SASS6, AIDA, GAK, LIMS1, IKZF2, PEMT, NAGK, HELZ2, SGO1, BOLA3, ZNF512, ZCCHC24, C5orf15, ZNF275, DNAJC16, LOC100506963, MARCHF7, ZNF442, FLT1,
LAMC1, TRMT44, PPFIA1, UBOX5, CHD4, PSMD12, EOGT, TSEN15, FBF1, GNB2, USP25, ZNF367, RAD9A, FAN1, RARS2, UBE2T, NAPB, UBE2A, ADAM17, C1GALT1, NAA25, MEF2B, GLI4, RHOH, CARMIL2,
BASP1, ZRANB3, WDR54, ITPA, RPUSD4, MSH2, GNPDA1, SH3GL1, THAP9, ZNF8, C6orf52, BUD23, MRGBP, LOC254128, MPST, LOC100289561, NUS1, NUFIP1, DCAF5, SELENOK, PHRF1, PAPSS1, TIMM17A, POMT1, RPL39L,
TRIR, DCP2, FBXO30, CABYR, BAZ1B, RRN3, EPB41L2, CRYBB2P1, FBL, ZBTB49, ZBED8, TMEM126A, SYK, TAB3, ALAS1, DCAF8, KIAA0825, NUB1, PTDSS2, ATG4D, ANAPC13, SLC38A10, PRPSAP2, APBA3, PUF60,
FGF14-IT1, EIF2AK4, SYNJ1, RPL22, NFE2L3, HSD17B11, TTC3, NANOS1, PGPEP1, ANKS1A, COQ5, UGGT1, SLC66A2, RAB11FIP2, RNU6ATAC, ENTPD6, TRIM11, H2BC8, UBE2W, SF3B1, PGM2, MAD2L1, PRDX2, TTC32, SMIM8,
LRRCC1, RNF6, PDCD5, C22orf23, PIN1, EOLA2, AQR, TRPC4AP, TSPAN17, TSNARE1, METTL2B, CIAO1, KLHL42, FGFR1OP2, SNX27, ATP5IF1, OSR2, FAM24B, MSANTD4, HEATR1, C1orf35, TRMT10C, NUP210, CDKN2A, NUP58,
STK11IP, RALA, CNTROB, PTGES3, TCEAL3, ZSCAN16, PCYOX1, DOLK, LCLAT1, MIR4767, TRAPPC2L, POLR2D, ZNF622, CPTP, DPP3, EAF2, LAS1L, RNPC3, VAMP1, TINF2, RUSF1, BLCAP, INTS13, ATP6V1G1, DAPP1,
TAF13, COX4I1, EIF2D, NDUFAF5, TWF1, KLHL28, AIG1, PANX1, CITED2, MTCP1, ZNF841, GTF2H2C, LEO1, CDC25C, FSAF1, DDX20, PAPOLA, TBC1D10C, EIF3H, UBE3C, ALG12, DAAM1, CENPV, NDUFA7, SYS1-DBNDD2,
GINS1, TMEM50B, LOC441242, SEMA6A, PRRG4, ATF6B, UVRAG, TRIM32, DXO, LOC100133091, IBTK, MED8, R3HCC1, ATP10D, MARCHF5, SLC19A2, EIF3L, LOC100505681, ABCA5, RBM23, TELO2, LOC100286844, ATF4, NUDT16L2P, MRPS17,
PRKAA1, HOOK1, ZMAT5, DNAJA2, IL12A, ARL4D, MAGEH1, EXO5, MAPKBP1, FAM199X, OAZ2, DCUN1D4, SDHAP3, LYL1, CPEB3, H2AC6, LRBA, LSR, LMNTD2, GPAA1, CIP2A, DDX19B, ZSWIM3, ATP6AP1, CENPL,
HMGN4, RASSF1, AREL1, DCAF15, STRADB, UBAP1, FGF9, TPR, DENND10P1, ECHDC1, RTF1, RHNO1, IFT122, STPG2, ZNF706, MKRN2, CCDC32, CTDSP1, SHISA5, MIOS, ARRDC1-AS1, AAGAB, CBFA2T3, FARP2, LOC100131067,
SLC36A1, KIF2C, SLC35E1, RPS6KB1, NEK4, NAGA, DENND1C, ARPC4, ZNF480, EMC6, CLYBL, ATP6V1F, ZNF830, VCF2, BCL2L2, E2F7, VPS53, SLC25A12, PEX39, ACOX1, PBK, ATP5MK, RNGTT, CRBN, CEP85,
ZC3HC1, ZNF815P, TBC1D5, GOLIM4, C8orf82, OGFOD3, LOC440288, ENOSF1, CEBPZ, PRKAB1, ERH, ITGB7, CCNT2, GPSM2, TBC1D7, ERV3-1, M6PR, NSMCE1, SLC10A3, BCLAF1, TUBGCP4, GBF1, SENP2, ATE1, TIMM29,
ILF2, IDH3A, LOC440944, CTR9, CAPN7, CDC6, STN1, C21orf91, PIP4K2C, ZNF346, ZNF595, ARF3, FKTN, LRRC41, COPB2, LOC728558, MIMS1, PRKRIP1, TFAM, DBT, PIGL, HAUS2, NOPCHAP1, NRBP2, RIPK2,
STYXL1, SPRYD4, CPOX, SRSF9, PIK3R4, E2F4, PSKH1, TYW3, SRGN, SPOUT1, CFAP61, BBLN, DTX3L, ZNF791, SPHK2, ZNF292, EIF3I, DEPDC5, TMEM120B, SNORD2, ENDOD1, NCOA3, ZNF14, MRI1, LOC100505549,
CAAP1, ZNF519, SPTSSA, RNF115, ZNF764, KCTD5, CCDC71, HAT1, WDSUB1, APTX, RNF32, TCTN1, MAVS, MARCHF2, RWDD4, LOC220729, SLC25A43, RABGAP1, NUP35, FHL3, COG8, TMEM256, RNASET2, MKLN1, IFFO1,
CKLF, HNRNPA1L2, SCAP, MRPL50, LOC100505826, VCL, CSPP1, CACNB1, NF1, PIM1, GATD1, PPP2R3B, MYO5A, HELLS, PLCB3, NAPRT, LOC100289230, AP1G1, GTPBP4, MPI, SMYD4, NOC3L, GATC, SHPK, ORC3,
CMC4, ALAD, ERMAP, AP3B1, THOC5, GXYLT1, GFM2, BRF2, GCC1, PTPN23, ZNF41, ZFP3, ZNF321P, DVL3, CPXM1, ZDHHC13, TSTD1, COA6, MSRB1, SPRYD7, SSR3, MAD2L1BP, POLR1F, DELE1, SMYD2,
ARMCX2, WDFY2, AP4B1, OFD1, AKAP11, IRF8, LOC339803, HLA-DRB5, DPY19L4, ACOT9, ALDOC, GPX1, CEP120, MINDY2, DNAJB6, SLC50A1, YAE1, FDX2, EIF2B1, RAB28, GABARAPL2, HIGD2B, UCK1, C1orf50, ACTN4,
CYB5R1, GTF2I, ADARB2, ATP6V0B, TMEM248, KLHL2, CDK11A, CCDC88A, ZNF500, TIPIN, SMIM26, ABHD11, DCUN1D1, CTDSPL2, HCFC2, NDUFA12, SACM1L, STMP1, ROGDI, PDCL3, RPUSD3, DSCC1, SCAMP3, PEX11G, NDOR1,
FRMD8, BCL7C, CFAP68, TEFM, NUDT16L1, ATP5PO, NDUFB8, ANAPC1, CCT3, PRKAR2A, SUV39H1, BCL2L2-PABPN1, CLEC16A, RHOT2, FCHSD1, SSR2, ZBTB26, PPP1R21, OSBPL7, BRMS1, PRELID3B, ZKSCAN7, TTC21B, CCL5, TMEM42,
STAT5B, UBE2D4, LOC100507250, WASL, TRIAP1, THOC2, C15orf40, SKP1, LSM7, ELP3, NDUFAF1, DCPH1, DZANK1, TP53, LOC100272217, CTNNB1, CCS, WDR89, SPINT2, SAMTOR, ATP1A1-AS1, ORAI3, AGBL2, MICALL2, ECI1,
GOSR1, AAMP, MRPS18A, SRP14, ANKRD54, CDCA7L, ZFYVE16, DHDDS, APBB3, CIAO2B, CCNT1, ZNF671, NDUFAB1, YWHAB, RNF213, PIGK, LINC00526, ZWINT, ZCCHC9, RINL, NDUFB6, GOLGB1, ZNF696, EXOSC4, KPTN,
NAT9, FOXN2, LIG4, VBP1, AP1AR, UBE2K, HMCES, ARPC1A, ARL16, ZNF783, KXD1, EEF1E1, KLHL26, TRAF3IP2-AS1, DYNLT3, LOC100506994, PPP2R5A, BMS1P4, DRG1, CYP7B1, DDX23, DRAM2, LOC554206, PEA15, SLC25A16,
TSR2, TRAK2, CCDC138, THOP1, TENT2, PABIR1, DCAF11, CDK2, SLC37A3, FECH, DNAJC25-GNG10, ZNF773, KDM5B, LOC728730, CSRP2, NTAN1, POP5, DVL2, LMAN2L, RND1, RBAK, BPHL, CTNNAL1, UPF1, ZNF322,
LARS1, TSLIG2, MRM1, ZBTB3, SERAC1, GFOD3P, DCP1A, RHEBL1, COPB1, POC1A, PLAA, TAF2, UBB, FAM229B, TFIP11, HSPA2, RSL1D1, ENGASE, MCCC2, C19orf48P, MIR564, OSER1, ECD, RNF41, NIFK,
YIPF1, MELTF, CANT1, GNGT2, MZT2B, NXF1, EARS2, TECPR1, ASH2L, TTC27, MDM4, UQCRQ, ATP5MF-PTCD1, TOP3B, SDR42E1, LOC150776, TBC1D13, RPRD1B, PSD4, PLXNA3, ZNF510, RRP1B, NCAPG, ATF7IP2, ABRAXAS1
